# WRKY46 binding targets

Organism: Arabidopsis thaliana
Source: Plant Cistrome DAP-seq (O'Malley et al. 2016)
Assay: DAP-seq on native, methylated leaf genomic DNA
Peaks: 26
Target rule: peak summit from 1,000 bp upstream to 200 bp downstream of the gene start

Genes with a peak near their start (5):
AT2G01023, AT5G39770, AT4G20100, MVD1, AT5G11970

Family: WRKY
Product: WRKY DNA-binding protein 46
GEO sample: GSM1925720
